Disease: cerebral cavernous malformation 2
Species: Danio rerio
Database: Alliance of Genome Resources disease annotations
Description: A cerebral cavernous malformation that has material basis in mutation in the CCM2 gene on chromosome 7p13.
Identifier: DOID:0060670
Synonyms: CCM2; CCM2-related condition; CCM2-related disorders; cerebral cavernous malformations 2
Parent terms: is a autosomal dominant disease; is a intellectual disability; is a Familial Cerebral Cavernous Malformation; is a Micrognathism
Evidence codes: IEA electronic annotation

Associated genes (1):
- ccm2 (CCM2 scaffold protein): implicated via orthology, IEA based on CCM2 (Hsa), Ccm2 (Mmu)
